ABCA12 (Homo sapiens): relations recorded in curated interaction databases

ABCA12 interacts with ABCA1 (IntAct) [PMID 23931754]; BMI1 (IntAct) [PMID 34316702]; BRD3 (BioGRID) [PMID 31753913]; BRD4 (BioGRID) [PMID 31753913]; DDA1 (BioGRID) [PMID 37689310]; MBNL1 (BioGRID) [PMID 33961781]; MTDH (BioGRID) [PMID 22199357]; NEK4 (IntAct/BioGRID) [PMID 25798074]; NR1H2 (IntAct) [PMID 23931754].